Gene list: nerve maturation (GO:0021682)
Species: Drosophila melanogaster
Database: FlyEnrichr library GO Biological Process GeneRIF
Set type: genes linked to the term through PubMed papers that mention both

Genes (12):
- 192347
- Appl (beta amyloid protein precursor-like)
- csul (capsuleen)
- Eaat1 (Excitatory amino acid transporter 1)
- Ilp8 (Insulin-like peptide 8)
- Lgr3 (Leucine-rich repeat-containing G protein-coupled receptor 3)
- Nct (Nicastrin)
- Nlg2 (Neuroligin 2)
- Nlg3 (Neuroligin 3)
- pros (prospero)
- Tace (tace)
- mTor (mechanistic Target of rapamycin)
